# P00019 Endothelin signaling pathway

Organism: Rattus norvegicus
Source: miEAA, miRWalk Pathways mature

microRNAs (2):
rno-miR-290 rno-miR-384-5p
